# histone H3-K4 methylation

Organism: Homo sapiens
Source: miEAA, miRPathDB GO Biological process mature

microRNAs (14):
- hsa-miR-193b-3p
- hsa-miR-196b-5p
- hsa-miR-200a-3p
- hsa-miR-200b-3p
- hsa-miR-26a-5p
- hsa-miR-27a-3p
- hsa-miR-27b-3p
- hsa-miR-29a-3p
- hsa-miR-29b-3p
- hsa-miR-34a-5p
- hsa-miR-3940-5p
- hsa-miR-4507
- hsa-miR-484
- hsa-miR-92a-1-5p
